Organism: Homo sapiens
Source: Enrichr library PFOCR Pathways 2023
Set type: genes read from a pathway figure of a published paper
Resource: https://pfocr.wikipathways.org/

Genes (40):
AKT1, BAX, BCL2, CASP3, CD40LG, CTNNB1, CXCL1, CXCL10, CXCL11, EGF, EGFR, ELK1, FASLG, FOS, IFNG, IGF1, IL10, IL2, IL3, IL4, IL5, IL6, IL7, KDR, MAPK1,
MET, MMP1, MMP1A, MMP3, MTOR, NGF, PTEN, RAF1, RAI1, SRC, TARS1, TGFB1, TLR2, TNF, VEGFA

Gene list: PMC7069061 F6
Study: PMC7069061
